# Starvation

Organism: Homo sapiens
Source: DisGeNET, all sources
Class: Finding

Score 0.3 or more (1):
- TDO2 (tryptophan 2,3-dioxygenase)

Score 0.1 to 0.3 (7):
- ADM (adrenomedullin)
- ACSL1 (acyl-CoA synthetase long chain family member 1)
- GIP (gastric inhibitory polypeptide)
- HP (haptoglobin)
- SI (sucrase-isomaltase)
- RAMP2 (receptor activity modifying protein 2)
- UGT1A1 (UDP glucuronosyltransferase family 1 member A1)

Score below 0.1, mostly text-mined (2):
BCL2, LEP

UMLS: C0038187
